# LRRC7

Organism: Homo sapiens
Source: Harmonizome dataset Pathway Commons Protein-Protein Interactions
Set type: interacting protein
Association: protein-protein associations from low-throughput or high-throughput protein-protein interaction data
Measurement: association by data aggregation

leucine rich repeat containing 7.  (NCBI Entrez Gene Database, 57554)

Genes (14):
TOR1A, CAMK2G, CAMK2A, GRIN2B, CUL3, DLG4, ACTN2, ACTN4, CTNND2, ZNRD2, ADGRB1, CNKSR2, CDH2, DLGAP2

Link: http://www.ncbi.nlm.nih.gov/gene/57554
